Relations of Homo sapiens NAA11 in curated interaction databases, through Pathway Commons

NAA11 interacts with ACOT12 (IntAct/BioGRID) [PMID 32296183]; ACTA2 (BioGRID) [PMID 33961781]; ANAPC5 (BioGRID) [PMID 33961781]; AP2M1 (IntAct/BioGRID) [PMID 32296183]; APAF1 (BioGRID) [PMID 33961781]; BAALC (IntAct/BioGRID) [PMID 32296183]; BRCA2 (BioGRID) [PMID 33961781]; CAMK2B (BioGRID) [PMID 33961781]; CCDC88A (BioGRID) [PMID 33961781]; CDC25A (IntAct/BioGRID) [PMID 32296183]; CDCA5 (IntAct/BioGRID) [PMID 32296183]; CELSR2 (BioGRID) [PMID 33961781]; CIAO3 (BioGRID) [PMID 33961781]; CREBRF (IntAct/BioGRID) [PMID 32296183]; DDX11 (BioGRID) [PMID 33961781]; DSCC1 (BioGRID) [PMID 33961781]; DSN1 (BioGRID) [PMID 33961781]; DUS3L (BioGRID) [PMID 33961781]; DVL2 (BioGRID) [PMID 33961781]; DYNC2H1 (BioGRID) [PMID 33961781]; EHMT2 (IntAct/BioGRID) [PMID 32296183]; FMNL3 (BioGRID) [PMID 33961781]; HAUS6 (BioGRID) [PMID 33961781]; HIF1A (HPRD) [PMID 16638120]; HYPK (BioGRID) [PMID 33961781].
NAA11 interacts with KIAA1671 (BioGRID) [PMID 33961781]; KIF11 (BioGRID) [PMID 33961781]; KIFAP3 (IntAct/BioGRID) [PMID 32296183]; KNL1 (BioGRID) [PMID 33961781]; MTARC1 (IntAct/BioGRID) [PMID 32296183]; MTMR1 (BioGRID) [PMID 33961781]; MTO1 (BioGRID) [PMID 33961781]; N4BP2 (BioGRID) [PMID 33961781]; N4BP2L2 (BioGRID) [PMID 33961781]; NAA10 (BioGRID) [PMID 33961781]; NAA15 (IntAct/BioGRID) [PMID 16638120, 33961781]; NAA16 (BioGRID/HPRD) [PMID 19480662, 33961781]; NAA50 (BioGRID) [PMID 33961781]; NDRG1 (BioGRID) [PMID 33961781]; NDUFAF7 (BioGRID) [PMID 33961781]; OFD1 (BioGRID) [PMID 33961781]; PDE4DIP (BioGRID) [PMID 33961781]; PEX1 (BioGRID) [PMID 33961781]; PFDN6 (HPRD) [PMID 16638120]; PI4K2B (BioGRID) [PMID 33961781]; PLEKHA4 (BioGRID) [PMID 31091453]; PLEKHG4 (BioGRID) [PMID 33961781]; POGK (BioGRID) [PMID 33961781]; PRKACB (BioGRID) [PMID 33961781]; RBM14 (BioGRID) [PMID 33961781].
NAA11 interacts with RIN2 (IntAct/BioGRID) [PMID 28514442, 33961781]; STIL (BioGRID) [PMID 33961781]; TBC1D2B (BioGRID) [PMID 33961781]; TDP2 (BioGRID) [PMID 33961781]; TNPO3 (BioGRID) [PMID 33961781]; TOM1 (IntAct/BioGRID) [PMID 32296183]; ZBTB14 (IntAct/BioGRID) [PMID 32296183]; ZNF202 (IntAct/BioGRID) [PMID 32296183]; ZNHIT6 (BioGRID) [PMID 33961781].
NAA11 is in a complex with NAA15 (IntAct) [PMID 14681455, 16638120, 30054468]; NAA16 (IntAct) [PMID 14681455, 16638120, 19480662, 30054468].